Macrophage, Biliary tract
Mus musculus, CellMarker 2.0

Cell Ontology: CL:0000235
Papers: Hedgehog Signaling Demarcates a Niche of Fibrogenic Peribiliary Mesenchymal Cells. Gastroenterology 2020 (PMID 32289375)
Tissue: Biliary tract
Condition: normal

Marker genes (1):
- Adgre1 (adhesion G protein-coupled receptor E1): reported as F4/80; experiment (PMID 32289375)
